Organism: Homo sapiens
Source: DSigDB
Evidence: text mining of abstracts

Genes named with it (1):
- BBS9 (Bardet-Biedl syndrome 9): PMID 21773980, 20229277, 19864104, 24674989, 23081968, 22658465

Compound: tinidazole
